Organism: Mus musculus
Source: Alliance of Genome Resources curated wild-type expression
Aspect: anatomical structure

Genes expressed here (2):
- Itgb4 (integrin beta 4): (TS27, immunohistochemistry) PMID:8707838
- Lamc1 (laminin, gamma 1): (TS24, immunohistochemistry) PMID:20513444

Structure: dermo-epidermal junction
Identifier: EMAPA:38233
Parent terms: part of skin
